# protein decrotonylase activity

Organism: Mus musculus
Source: Gene Ontology annotations
Aspect: molecular function
Evidence codes: EXP inferred from experiment; IEA electronic annotation; ISO sequence orthology; ISS sequence or structural similarity

Catalysis of the reaction: H2O + N6-(2E)-butenoyl-L-lysyl-[protein] = (2E)-2-butenoate + L-lysyl-[protein].

Genes annotated directly (4):
- Hdac1 (histone deacetylase 1): enables, EXP PMID:30279482; IEA; ISO
- Hdac2 (histone deacetylase 2): enables, EXP PMID:30279482; IEA; ISO
- Hdac8 (histone deacetylase 8): enables, ISS; IEA; ISO
- Hdac3 (histone deacetylase 3): enables, EXP PMID:30279482; IEA; ISO

Further genes annotated to more specific terms (1):
Sirt1

Identifier: GO:0160008
Parent terms: is a hydrolase activity, acting on carbon-nitrogen (but not peptide) bonds, in linear amides
Child terms with annotated genes: histone decrotonylase activity (5)
